# chemical compound accumulation: decreased (tyrosine)

Organism: Saccharomyces cerevisiae S288C
Source: Saccharomyces Genome Database phenotype annotations

Genes whose perturbation gives this phenotype (6):
- YDR524C-B (uncharacterized protein): null, systematic mutation set PMID:27693354
- ASH1 (DNA-binding transcription repressor ASH1): null, systematic mutation set PMID:27693354
- RBS1 (Rbs1p): null, systematic mutation set PMID:27693354
- RKM4 (ribosomal lysine N-methyltransferase): null, systematic mutation set PMID:27693354
- TIM8 (protein transporter TIM8): null, systematic mutation set PMID:27693354
- YBR085C-A (uncharacterized protein): null, systematic mutation set PMID:27693354

Parent terms: is a chemical compound accumulation: decreased
